Organism: Homo sapiens
Source: Harmonizome dataset HMDB Metabolites of Enzymes
Set type: metabolite
Association: protein-metabolite associations by manual literature curation
Measurement: association by literature curation

Genes (34):
- APOA1 (apolipoprotein A1)
- APOA4 (apolipoprotein A4)
- APOA5 (apolipoprotein A5)
- APOB (apolipoprotein B)
- APOC3 (apolipoprotein C3)
- APOE (apolipoprotein E)
- CD36 (CD36 molecule (CD36 blood group))
- CEL (carboxyl ester lipase)
- CES1 (carboxylesterase 1)
- CETP (cholesteryl ester transfer protein)
- CPT1A (carnitine palmitoyltransferase 1A)
- CPT1B (carnitine palmitoyltransferase 1B)
- CPT2 (carnitine palmitoyltransferase 2)
- DGAT1 (diacylglycerol O-acyltransferase 1)
- DGAT2 (diacylglycerol O-acyltransferase 2)
- LIPA (lipase A, lysosomal acid type)
- LIPC (lipase C, hepatic type)
- LIPE (lipase E, hormone sensitive type)
- LIPF (lipase F, gastric type)
- LIPG (lipase G, endothelial type)
- LPL (lipoprotein lipase)
- MGLL (monoglyceride lipase)
- MOGAT1 (monoacylglycerol O-acyltransferase 1)
- MOGAT2 (monoacylglycerol O-acyltransferase 2)
- MOGAT3 (monoacylglycerol O-acyltransferase 3)
- MTTP (microsomal triglyceride transfer protein)
- P4HB (prolyl 4-hydroxylase subunit beta)
- PLB1 (phospholipase B1)
- PNLIP (pancreatic lipase)
- PNLIPRP1 (pancreatic lipase related protein 1)
- PNLIPRP2 (pancreatic lipase related protein 2 (gene/pseudogene))
- PNPLA3 (patatin like domain 3, 1-acylglycerol-3-phosphate O-acyltransferase)
- PNPLA4 (patatin like domain 4, phospholipase and triacylglycerol lipase)
- SLC27A1 (solute carrier family 27 member 1)

Gene list: TG(18:2(9Z,12Z)/16:1(9Z)/20:5(5Z,8Z,11Z,14Z,17Z))
Link: http://www.hmdb.ca/metabolites/HMDB52527
